Organism: Drosophila melanogaster
Source: FlyBase gene groups

Members (59):
sage, cato, Fer2, sima, sc, emc, E(spl)m7-HLH, tx, gce, dimm, HLH4C, bigmax, Max, HLH3B, ss, Oli, E(spl)m5-HLH, Fer3, amos, crp, Myc, cyc, E(spl)mgamma-HLH, E(spl)mdelta-HLH, Met,
ase, Clk, CG33557, ato, da, kn, cwo, Fer1, Sidpn, SREBP, Mnt, l(1)sc, E(spl)mbeta-HLH, nau, Hey, net, dpn, sim, trh, Hand, ac, tai, tgo, Mitf, HLH54F,
Hesr, tap, E(spl)m8-HLH, Usf, twi, Mondo, dysf, hry, E(spl)m3-HLH

Gene group: Basic helix-loop-helix transcription factors (BHLH)
Identifier: FBgg0000727
Parent terms: subgroup of Basic domain transcription factors (BDTF)
